# Rosacea

Organism: Homo sapiens
Source: Harmonizome dataset DisGeNET Gene-Disease Associations
Set type: disease
Association: gene-disease associations curated from genetic association studies
Measurement: genetic association by data aggregation from genome-wide association and other genetic association studies

Genes (40):
VDR, TRPV4, CALR, CASP1, FGF2, GSTM1, DIO2, BTNL2, HLA-DMA, CYP19A1, HLA-DRB1, CEACAM3, IL33, CEACAM7, NLRP3, ADAMDEC1, CEACAM5, LOC102724971, LOC102723407, CDX2, ESR1, TRPV3, CRP, HLA-DQB1, TRPV1,
VCAM1, OCA2, MRGPRX2, PSG2, TNF, CAMP, KLK5, HLA-DQA1, TRIM21, HLA-DRA, IL17A, VEGFA, CD79A, GSTT1, NHS

Link: https://www.disgenet.org/browser/0/1/0/C0035854
